calcium activated phosphatidylcholine scrambling
Xenopus tropicalis, Gene Ontology annotations

The movement of a population of phosphatidylcholine molecules from one leaflet of the plasma membrane bilayer to the opposite leaflet as a result of a calcium stimulus.

Identifier: GO:0061590
Parent terms: is a calcium activated phospholipid scrambling
Aspect: biological process
Evidence codes: IBA biological aspect of ancestor

Genes annotated directly (1):
- ano6 (anoctamin 6): involved in, IBA
